PMC4429043-NIHMS635275-supplement-supplement 1.pdf-13-DLX3 DLX3
Homo sapiens, Enrichr library Rummagene transcription factors

Study: PMC4429043
Set type: gene sets mined from supplementary tables of open-access papers
Resource: https://rummagene.com/

Genes (53):
- ACHE (acetylcholinesterase (Yt blood group))
- ALPG (alkaline phosphatase, germ cell)
- ALPI (alkaline phosphatase, intestinal)
- ALPP (alkaline phosphatase, placental)
- BDKRB1 (bradykinin receptor B1)
- BMF (Bcl2 modifying factor)
- CACNG4 (calcium voltage-gated channel auxiliary subunit gamma 4)
- CRIP2 (cysteine rich protein 2)
- CRYBG2 (crystallin beta-gamma domain containing 2)
- DLX5 (distal-less homeobox 5)
- EDIL3 (EGF like and discoidin domains 3)
- FGFR3 (fibroblast growth factor receptor 3)
- FIBCD1 (fibrinogen C domain containing 1)
- FLRT2 (fibronectin leucine rich transmembrane protein 2)
- FXYD6 (FXYD domain containing ion transport regulator 6)
- FXYD6P3 (FXYD domain containing ion transport regulator 6 pseudogene 3)
- GATA2 (GATA binding protein 2)
- GDPD2 (glycerophosphodiester phosphodiesterase domain containing 2)
- GPER1 (G protein-coupled estrogen receptor 1)
- HPGD (15-hydroxyprostaglandin dehydrogenase)
- HR (HR lysine demethylase and nuclear receptor corepressor)
- IER5L (immediate early response 5 like)
- IGF2 (insulin like growth factor 2)
- IL11 (interleukin 11)
- INHBA (inhibin subunit beta A)
- IRS1 (insulin receptor substrate 1)
- KLK10 (kallikrein related peptidase 10)
- KLK13 (kallikrein related peptidase 13)
- KRT14 (keratin 14)
- L1CAM (L1 cell adhesion molecule)
- LETM2 (leucine zipper and EF-hand containing transmembrane protein 2)
- LRATD1 (LRAT domain containing 1)
- LYPD3 (LY6/PLAUR domain containing 3)
- MAFB (MAF bZIP transcription factor B)
- METRNL (meteorin like, glial cell differentiation regulator)
- MGLL (monoglyceride lipase)
- MMP10 (matrix metallopeptidase 10)
- MSX2 (msh homeobox 2)
- NIPAL4 (NIPA like domain containing 4)
- NMNAT2 (nicotinamide nucleotide adenylyltransferase 2)
- NR4A1 (nuclear receptor subfamily 4 group A member 1)
- PHLDA2 (pleckstrin homology like domain family A member 2)
- PLAT (plasminogen activator, tissue type)
- PTGS2 (prostaglandin-endoperoxide synthase 2)
- RASA4 (RAS p21 protein activator 4)
- RASA4B (RAS p21 protein activator 4B)
- SNCG (synuclein gamma)
- TGM1 (transglutaminase 1)
- ULBP1 (UL16 binding protein 1)
- ULBP2 (UL16 binding protein 2)
- ULBP3 (UL16 binding protein 3)
- VSIR (V-set immunoregulatory receptor)
- ZNF703 (zinc finger protein 703)
